# protein-containing complex stabilizing activity

Organism: Mus musculus
Source: Gene Ontology annotations
Aspect: molecular function
Evidence codes: IBA biological aspect of ancestor; IEA electronic annotation; IMP mutant phenotype; ISO sequence orthology

A molecular function that involves direct binding to one of the subunits of a protein-containing complex, thus preventing an interaction with a factor that would promote dissociation of the complex.

Genes annotated directly (4):
- Akap8 (A kinase anchor protein 8): enables, IEA; ISO
- Atpaf1 (ATP synthase mitochondrial F1 complex assembly factor 1): enables, IMP (has input proton-transporting ATP synthase complex) PMID:34375736; IBA
- Telo2 (telomere maintenance 2): enables, IEA; ISO PMID:24657168
- Tti1 (TELO2 interacting protein 1): enables, IEA; ISO PMID:24657168

Further genes annotated to more specific terms (5):
Lima1 Map2 Map4 Map7d2 Mapt

Identifier: GO:0140777
Parent terms: is a molecular_function
Child terms with annotated genes: microtubule stabilizing activity (5)
